# rRNA methylation

Organism: Candidozyma auris
Source: Gene Ontology annotations
Aspect: biological process
Evidence codes: IEA electronic annotation

The posttranscriptional addition of methyl groups to specific residues in an rRNA molecule.

Genes annotated directly (1):
- B9J08_002943: acts upstream of or within, IEA

Identifier: GO:0031167
Parent terms: is a rRNA modification; is a RNA methylation
